# negative regulation of melanin biosynthetic process

Organism: Rattus norvegicus
Source: Gene Ontology annotations
Aspect: biological process
Evidence codes: IEA electronic annotation; ISO sequence orthology; ISS sequence or structural similarity

Any process that stops, prevents, or reduces the frequency, rate or extent of the chemical reactions and pathways resulting in the formation of melanin.

Genes annotated directly (6):
- Asip (agouti signaling protein): involved in, ISO
- Mfsd12 (major facilitator superfamily domain containing 12): involved in, IEA; ISO
- Opn3 (opsin 3): involved in, IEA; ISO
- Rapgef2 (Rap guanine nucleotide exchange factor 2): involved in, ISS; ISO
- Slc24a5 (solute carrier family 24 member 5): acts upstream of or within, ISO
- Wnt5a (Wnt family member 5A): involved in, ISO

Identifier: GO:0048022
Synonyms: down regulation of melanin biosynthetic process; down-regulation of melanin biosynthetic process; downregulation of melanin biosynthetic process; negative regulation of melanin anabolism; negative regulation of melanin biosynthesis; negative regulation of melanin formation
Parent terms: is a regulation of melanin biosynthetic process; is a negative regulation of secondary metabolite biosynthetic process
Regulates: negatively regulates melanin biosynthetic process
